GO term: mRNA regulatory element binding translation repressor activity
Species: Schizosaccharomyces pombe
Database: Gene Ontology annotations
Description: Antagonizes the ribosome-mediated translation of mRNA into a polypeptide via direct binding (through a selective and non-covalent interaction) to nucleic acid.
Identifier: GO:0000900
Synonyms: translation repressor activity, mRNA regulatory element binding
Parent terms: is a translation repressor activity
Aspect: molecular function
Evidence codes: IBA biological aspect of ancestor

Genes annotated directly (1):
- mpd2 (GYF domain protein): enables, IBA
